Organism: Aspergillus nidulans FGSC A4
Source: Gene Ontology annotations
Aspect: molecular function
Evidence codes: IEA electronic annotation

Genes annotated directly (2):
- ANIA_11221 (putative proline oxidase Put1): enables, IEA
- prnD (protein prnD): enables, IEA

Further genes annotated to more specific terms (10):
ANIA_00394 ANIA_00403 ANIA_02786 ANIA_04975 ANIA_04977 ANIA_06026 ANIA_08525 ANIA_08657 ANIA_09277 ANIA_09315

GO term: oxidoreductase activity, acting on the CH-NH group of donors, quinone or similar compound as acceptor
Catalysis of an oxidation-reduction (redox) reaction in which a CH-NH group acts as a hydrogen or electron donor and reduces quinone or similar compound.
Identifier: GO:0016649
Parent terms: is a oxidoreductase activity, acting on the CH-NH group of donors
Child terms with annotated genes: electron-transferring-flavoprotein dehydrogenase activity (5); proline dehydrogenase activity (7)
